hesperetin CTD 00000678
Homo sapiens, Enrichr library DSigDB

Set type: genes related to a drug: targets, kinase assay hits, perturbation signatures and literature links
Resource: http://tanlab.ucdenver.edu/DSigDB/DSigDBv1.0/

Genes (26):
PPARG, CCND1, CDK2, ABCC4, ABCC5, CDK4, CYCS, HIF1A, ABCC1, TGFBR2, CYP19A1, CDKN1B, AHR, BAX, CAT, CYP1A1, NR1H3, UTRN, CYP2C19, CDKN1A, CYP2C9, CASP3, TP53, CYP1A2, BCL2,
CYP3A4
